Organism: Homo sapiens
Source: Enrichr library Rare Diseases AutoRIF Gene Lists
Set type: genes associated with a disease
Resource: https://amp.pharm.mssm.edu/geneshot/

Genes (270):
GUCY1A2, MYLK, HLA-C, TARS1, XRCC1, COL4A5, AMN, CDKN2A, FOXM1, GMPPB, MARCO, CD14, ITPR1, ADRB1, MAL, PROKR2, LHX3, NMS, TEF, BOK, PALB2, FRY, INA, NCOA3, PTPN22,
APTX, CRP, POLI, CGA, SCARA3, CHAT, GAPDH, NES, DSE, HAO1, GAN, FAU, BCR, DBI, PIP, C3, EGFR, OLAH, MYC, ELL, TYR, ASL, IL17C, NR0B1, MSC,
STS, POLE, C2, VIP, AFP, ANG, DUSP5, NIN, VIPR1, PAH, ACD, TAC3, SRI, PMS2, CCN1, IDE, NNT, FGFR1, PGP, HP, GNRHR, NDC1, MBP, NOS2, DUSP1,
CD34, MUC2, TLR4, BSG, POLG, EMD, COL4A6, CBLIF, KRT7, KY, CAST, POMC, IL33, DHCR24, RHO, CAPS, HLA-DRB1, PTER, TLE5, BCL2, C5, REN, RNF213, NPY, BAD,
FEV, FES, INPP4B, PROP1, PRKG1, ENDOU, MOS, EGR1, ECD, LTA, CPM, GMPPA, BOLL, CXCR4, LHX4, CYP11B1, COIL, TG, AAAS, PPCS, ATP2B1, APP, RGN, ARHGEF1, TPM3,
CRB3, CDON, TF, IL13, TRAPPC11, SOD2, CHIA, PROK2, NTM, TACR3, IL23R, CCND1, MKI67, CMAS, HLA-DQB1, GPI, INHA, NOS1, ERG, MSH2, TRIO, IL10, ADRA2A, CFP, CIT,
TANK, DBH, PRKN, SPRY2, ACE, TP53, CD68, CCN2, NUDT1, ESD, KRT8, PTS, MARS1, CBS, SOD1, CASP3, CA2, NF1, G6PD, GSS, ZMPSTE24, HAVCR2, BNIP3, KIT, ADD1,
HLA-DQA1, FHIT, POLK, DPT, CRLF1, NEB, TOX, YES1, POM121, FTH1, CEP97, SCN8A, ASCL1, BRCA1, PRSS1, PCNA, CD4, JAM3, SSB, IL18, LAMP1, MMD, MC2R, CDKN1A, FH,
SOX3, EED, HLA-DRA, GDA, PGR, RHOA, GUCY1A1, TP63, C6, CD274, CPD, C9, AUH, ATM, NPL, OPTN, PRPH, LMNA, CAVIN1, AGA, PTH, ERAS, BRCA2, MSH6, MRAP,
KISS1R, SP6, STH, LACRT, GDNF, STK11, RET, MED1, TNF, SMS, CAD, HGD, LIG1, OMD, AKAP6, IL33R, NODAL, RASSF1, PIK3CA, EFS, PGF, MALL, ATP2A2, C7, FGB,
SOX10, GRP, CCK, NGF, OSCAR, PRKCA, IDS, MLH1, LARS1, GEM, POR, F3, APC, PTGS2, NUP210, DERA, NAPB, HESX1, HLA-B, AURKA

Gene list: Achalasia
